# positive regulation of T cell mediated immunity

Organism: Macaca mulatta
Source: Gene Ontology annotations
Aspect: biological process
Evidence codes: IEA electronic annotation

Any process that activates or increases the frequency, rate, or extent of T cell mediated immunity.

Genes annotated directly (1):
- ZBTB1 (zinc finger and BTB domain containing 1): involved in, IEA

Further genes annotated to more specific terms (59):
A0A5F7Z919, A0A5F8A6E2, A0A5F8AGU7, AZGP1, B2M, CD1A, CD1B, CD1C, CD1D, CD1E, CD7, CD81, CYRIB, DENND1B, FADD, FBXO38, FZD5, H9H2Y6, H9H333, IL12A, IL12B, IL18, IL18R1, IL1B, IL1R1,
IL23A, IL4, LOC100426197, LOC106995452, LOC106998081, LOC694076, LOC694135, LOC694341, LOC694372, LOC694466, LOC694600, LOC714190, LOC719702, LOC720132, MALT1, MAMU-A3, MAMU-DRA, MAMU-E, MAMU-F, MAP3K7, MR1, NECTIN2, NLRP3, PRKAA1, PRKCZ,
PVR, RSAD2, SLC22A13, STX7, TBX21, TRAF2, TRAF6, YWHAG, ZP3

Identifier: GO:0002711
Synonyms: positive regulation of T lymphocyte mediated immunity; positive regulation of T-cell mediated immunity; positive regulation of T-lymphocyte mediated immunity; up regulation of T cell mediated immunity; up-regulation of T cell mediated immunity; upregulation of T cell mediated immunity
Parent terms: is a positive regulation of lymphocyte mediated immunity; is a regulation of T cell mediated immunity; is a positive regulation of adaptive immune response based on somatic recombination of immune receptors built from immunoglobulin superfamily domains
Regulates: positively regulates T cell mediated immunity
Child terms with annotated genes: positive regulation of type IV hypersensitivity (1); positive regulation of T cell mediated cytotoxicity (37); positive regulation of T cell cytokine production (18); positive regulation of T cell mediated immune response to tumor cell (5)
